Organism: Homo sapiens
Source: miEAA, NPInter mature

microRNAs (85):
- hsa-miR-30d-3p
- hsa-miR-1913
- hsa-miR-548o-3p
- hsa-miR-548e-3p
- hsa-miR-190a-5p
- hsa-miR-186-3p
- hsa-miR-494-3p
- hsa-miR-3185
- hsa-miR-486-3p
- hsa-miR-526a-5p
- hsa-miR-519c-3p
- hsa-miR-513b-5p
- hsa-miR-432-3p
- hsa-miR-520d-3p
- hsa-miR-548c-3p
- hsa-miR-548x-3p
- hsa-miR-519d-3p
- hsa-miR-490-3p
- hsa-miR-548a-3p
- hsa-miR-519a-3p
- hsa-miR-3666
- hsa-miR-214-5p
- hsa-miR-4295
- hsa-miR-141-3p
- hsa-miR-34b-3p
- hsa-miR-106b-3p
- hsa-miR-495-3p
- hsa-miR-379-3p
- hsa-miR-454-3p
- hsa-miR-20b-3p
- hsa-miR-218-1-3p
- hsa-miR-526b-3p
- hsa-miR-522-3p
- hsa-miR-214-3p
- hsa-miR-301b-3p
- hsa-miR-591
- hsa-miR-135a-5p
- hsa-miR-513a-3p
- hsa-miR-1277-3p
- hsa-miR-3173-3p
- hsa-miR-523-3p
- hsa-miR-4301
- hsa-miR-570-3p
- hsa-miR-524-3p
- hsa-miR-518e-3p
- hsa-miR-518f-3p
- hsa-miR-130a-3p
- hsa-miR-383-5p
- hsa-miR-150-3p
- hsa-miR-183-3p
- hsa-miR-621
- hsa-miR-518d-3p
- hsa-miR-130b-3p
- hsa-miR-151a-3p
- hsa-miR-4271
- hsa-miR-330-3p
- hsa-miR-93-3p
- hsa-miR-519b-3p
- hsa-miR-2114-3p
- hsa-miR-30b-3p
- hsa-miR-324-3p
- hsa-miR-4275
- hsa-miR-106a-3p
- hsa-miR-7-2-3p
- hsa-miR-1252-5p
- hsa-miR-30e-3p
- hsa-miR-1283
- hsa-miR-301a-3p
- hsa-miR-155-3p
- hsa-miR-34c-3p
- hsa-miR-9-5p
- hsa-miR-607
- hsa-miR-488-3p
- hsa-miR-561-3p
- hsa-miR-299-3p
- hsa-miR-190b-5p
- hsa-miR-4291
- hsa-miR-520c-3p
- hsa-miR-200a-3p
- hsa-miR-1323
- hsa-miR-548f-3p
- hsa-miR-7-1-3p
- hsa-miR-548d-3p
- hsa-miR-135b-3p
- hsa-miR-548v

microRNA set: HMG20A
